H3K4me1 Panc1 hg19
Homo sapiens, Enrichr library ENCODE Histone Modifications 2015

Set type: genes marked by a histone modification in a cell type, from ChIP-seq
Resource: http://genome.ucsc.edu/ENCODE/downloads.html

Genes (2000):
A2M, AAAS, ABCA2, ABCB6, ABCC10, ABCC2, ABCG4, ABHD10, ABHD14A, ABHD14A-ACY1, ABHD14B, ABHD4, ABR, ABTB3, ACADS, ACAT1, ACKR3, ACOT12, ACOXL, ACP3, ACSF2, ACTMAP, ACTN3, ACY3, ACYP2,
ADAMTS14, ADAMTS19, ADAMTS4, ADAMTS5, ADAMTS7, ADAP2, ADARB2-AS1, ADCY1, ADCY3, ADGRB3, ADGRF1, ADGRF4, ADNP2, ADORA1, ADPRH, AEN, AFAP1-AS1, AGBL3, AGER, AGGF1, AGMO, AGTR1, AGTRAP, AHCY, AIFM2,
AKR1A1, ALAS1, ALDH18A1, ALDOC, ALOX5AP, ALPK1, ALPK2, ALX4, AMBRA1, AMH, AMOTL1, ANGEL1, ANGPT1, ANGPTL5, ANK2, ANK3, ANKAR, ANKK1, ANKRD2, ANKRD22, ANKRD29, ANKRD53, ANKRD55, ANKRD6, ANKRD65,
ANLN, ANO3, ANO4, ANO9, ANXA1, ANXA6, ANXA9, AOPEP, AOX1, APBB1, APBB1IP, APLP1, APOC1, APOE, APOL2, ARAP1, ARG2, ARHGAP20, ARHGAP40, ARHGEF25, ARMC2, ARMC3, ARMCX1, ARMCX5, ARMCX6,
ARMH3, ARPIN, ARPIN-AP3S2, ARSB, ARSI, ARTN, AS3MT, ASAP1-IT1, ASB16, ASB9, ASNS, ATG7, ATOH7, ATOH8, ATP11C, ATP1B2, ATP2A1, ATP2C1, ATP2C2, ATP5MC2, ATP5MF, ATP5MF-PTCD1, ATP5PO, ATP6AP1, ATP6V0C,
ATP6V0E2, ATP6V1F, ATP6V1G2, ATP8B2, ATXN7L3, AVPR2, B3GAT3, B3GNT5, B4GALT3, BAK1, BATF2, BAZ2B, BBS1, BBS2, BBX, BCAR1, BCAS4, BCAT1, BCHE, BCKDK, BCL11B, BCL2, BCL2A1, BCL9L, BCO2,
BCOR, BDH2, BDKRB2, BEGAIN, BEX2, BEX4, BEX5, BHLHE22, BICDL3P, BID, BLOC1S1, BLOC1S1-RDH5, BLOC1S2, BMERB1, BMP5, BMPR1B, BNIP1, BORCS5, BORCS6, BRD4, BRI3BP, BRICD5, BRINP3, BRWD1-AS1, BSCL2,
BST1, BTBD18, BTBD19, BTN2A3P, C10orf67, C10orf95, C11orf16, C11orf86, C12orf56, C14orf132, C19orf53, C1orf198, C1orf216, C1QA, C1QTNF12, C1RL, C1RL-AS1, C20orf141, C22orf15, C2CD4A, C2CD4D, C2orf42, C4orf36, C5orf24, C6orf132,
C6orf62, C6orf89, C7orf57, C8G, C8orf74, CA13, CABLES1, CABYR, CACNA1E, CACNB3, CACNB4, CACNG6, CAD, CALB2, CALCB, CALHM2, CALHM5, CAPS, CARD6, CASP7, CATIP, CATSPERZ, CBLN3, CBR3, CC2D2A,
CCDC106, CCDC149, CCDC181, CCDC183, CCDC28B, CCDC38, CCDC50, CCDC61, CCDC78, CCDC80, CCDC83, CCDC85B, CCDC86, CCDC88B, CCDC89, CCL7, CCM2L, CCN4, CCN5, CCNA2, CCNB1IP1, CCNDBP1, CCNH, CCNL1, CCNP,
CCP110, CCR10, CD14, CD302, CD320, CD68, CD80, CD81, CD83, CDC42EP5, CDH18, CDK15, CDK2, CDKAL1, CDKN1A, CDX2, CEMP1, CENPI, CENPS, CENPS-CORT, CERKL, CFAP299, CFAP300, CFAP58, CFAP73,
CFAP92, CFD, CFLAR-AS1, CFTR, CGNL1, CHD1, CHD9, CHEK1, CHGB, CHMP3, CHMP4A, CHMP4C, CHRDL2, CHRM5, CHRNA1, CHRNA6, CHRNB1, CHST10, CHST4, CHURC1, CHURC1-FNTB, CIBAR1-DT, CIMAP1C, CIMIP2B, CIMIP2C,
CIMIP5, CIMIP6, CIRBP, CIRBP-AS1, CLDN12, CLDND1, CLDND2, CLIC3, CLIP3, CLK1, CLN3, CLUHP3, CMTM7, CMTR2, CNIH1, CNR1, CNRIP1, CNTFR, COL12A1, COL13A1, COL14A1, COL18A1-AS1, COL19A1, COL1A1, COL23A1,
COL24A1, COL3A1, COL5A2, COLGALT2, COMMD7, COMMD9, COMTD1, COQ10A, CORIN, COX19, COX6C, COXFA4L2, CPED1, CPN2, CPNE4, CPS1, CPT2, CPVL, CRABP1, CRB3, CREB3L1, CREG2, CRIP3, CRMA, CRTAP,
CRTC2, CRY2, CRYBG1, CRYM, CSDC2, CSDE1, CSF2, CSGALNACT1, CSMD3, CSNK1E, CSNK2A1, CSRP1, CSTPP1, CTNND1, CTPS1, CTSA, CUEDC1, CUL2, CUL5, CX3CL1, CYB5R4, CYFIP2, CYP26B1, CYP27A1, CYP27B1,
CYP2J2, CYP39A1, CYSRT1, DAAM2, DAB2, DAND5, DAW1, DBR1, DCP1B, DCPS, DCTN1, DCTN2, DCTN4, DDX28, DENND10, DENND10P1, DEPP1, DEPTOR, DFFA, DGKA, DGKG, DGLUCY, DHH, DHRS7, DIABLO,
DIAPH2, DIS3L, DKK2, DLAT, DLL3, DLX3, DLX6, DNA2, DNAAF5, DNAH11, DNAH12, DNAH14, DNAH3, DNAJB12, DNAJC12, DNAJC15, DNAJC22, DNAJC5B, DNAJC8, DNAL4, DNLZ, DNMT1, DOK3, DOP1A, DOP1B,
DPP8, DPY19L2P3, DRC9, DST, DTNBP1, DYDC1, DYDC2, DZIP1, EBF1, EDARADD, EDC4, EFCAB12, EFCAB9, EFEMP2, EFNA4, EGFR, EGLN1, EHD3, EIF2AK4, EIF4E, EIF4E1B, EIF4EBP3, ELAC1, ELF1, ELK4,
ELMOD1, ELOVL5, EMID1, EMP1, EMP3, EMX2, ENO2, ENO3, ENPP2, ENPP4, EPDR1, EPHA1, EPHA3, EPHA5, EPN3, EPOR, ERAP2, ERV3-1, ERVFRD-1, ERVV-2, ESPL1, ESRP1, ETFBKMT, ETNPPL, ETS1,
EVA1B, EVI2B, EVPL, EXOC2, EXOC3L1, EXOC6B, EXOC7, EXT2, F2RL2, F5, F7, FAAH2, FAAP20, FAAP24, FAIM, FAM110B, FAM131C, FAM13A, FAM169A, FAM174B, FAM204A, FAM218A, FAM43A, FAM53C, FANCL,
FAS, FASTKD1, FBLN7, FBXL18, FBXO28, FBXO41, FBXO43, FCGRT, FCHSD1, FDX1, FDX2, FEM1C, FER, FERMT1, FEZ1, FEZ2, FEZF2, FGF10, FGF12, FGF13, FGF14, FGF4, FGFBP3, FGL2, FILIP1,
FLJ32224, FLJ33534, FLJ42351, FLNC, FLRT3, FMN1, FNDC11, FNTB, FOLH1, FOXD2, FOXH1, FOXJ3, FOXN3, FOXN4, FRK, FRMD1, FRMD8, FRS2, FSBP, FTCDNL1, FUCA2, FUT1, FXYD6, FXYD6-FXYD2, FZD6,
GADD45G, GAL3ST4, GALC, GALNT12, GALNT14, GALNT3, GALNT5, GALNT6, GALT, GARIN5B, GAS2, GAS2L2, GASK1B, GBA1, GBP1, GBP2, GBP4, GCFC2, GCLC, GDF11, GDF15, GDF5, GDI1, GEMIN7, GFM1,
GFRA1, GFRA2, GIPC2, GIT2, GJB3, GJC1, GJC2, GLB1L3, GLIS1, GLMP, GLRX2, GLT8D2, GLTPD2, GLUL, GNAS, GNAT1, GNE, GNG11, GNG13, GNMT, GOLM1, GORASP2, GPATCH1, GPD1L, GPD2,
GPER1, GPI, GPIHBP1, GPNMB, GPR158, GPR20, GPRC5C, GPRIN2, GPX8, GRB7, GREM2, GRIA4, GRIK1, GRIN2C, GRK2, GRM8, GSDMC, GSDME, GSE1, GSPT1, GSTM3, GSTO1, GTF3C6, GUSB, H19,
HACE1, HAPLN1, HAR1B, HAS2-AS1, HAUS5, HAUS7, HCAR1, HCG4, HCN4, HCRTR2, HDAC10, HDDC3, HECTD3, HELT, HERC4, HERC6, HERPUD1, HES2, HEXIM1, HFM1, HHIPL2, HHLA2, HID1, HIF1A-AS2, HIF1AN,
HINT1, HLCS, HLF, HMBS, HMCN1, HMOX2, HNF1A, HNF1A-AS1, HNMT, HOGA1, HOPX, HOTAIR, HOXA2, HOXA3, HOXB4, HPD, HPN, HPSE2, HRH1, HS3ST6, HSBP1L1, HSD3B7, HSD52, HSF2BP, HSPA9,
HSPB1, HSPB6, HSPB8, HTATIP2, HTR1D, HTR1E, HTR3B, HTR3E, HUS1, HYAL2, ICA1, ICAM1, IDS, IFI30, IFI6, IFIT3, IFITM2, IFNAR2, IFNL1, IFNLR1, IFRD1, IFRD2, IFT43, IFT46, IFT81,
IGDCC4, IGFBP1, IGFBP6, IHH, IKBKE, IKBKG, IKZF2, IKZF3, IL12RB2, IL15RA, IL17RC, IL17RD, IL17REL, IL18, IL1RAPL2, IL22RA1, IL2RB, IL31RA, IL32, IL6, IL6R, ILDR2, ILKAP, IMMP2L, IMPA1,
INHA, INPP5B, INSYN2B, INTS2, INTS6L, IP6K3, IPO8, IPO9, IQCK, IRF6, IRF9, ISG20, ISLR2, ITCH, ITGA10, ITGAX, ITGB6, ITM2A, JCAD, JPH2, KAAG1, KANK4, KANSL3, KATNA1, KCNE4,
KCNF1, KCNJ13, KCNJ5-AS1, KCNK10, KCNK4, KCNK5, KCNMB2, KCNRG, KDF1, KDM2B, KDM8, KGD4, KHNYN, KIAA0319, KIAA0408, KIDINS220, KIF25, KLB, KLC2, KLF9, KLHDC7A, KLHL14, KLHL15, KLHL27, KLHL3,
KLHL41, KLK10, KLRC4, KMO, KPNA7, KRABD5, KRT222, KRTAP10-4, KSR1, KSR2, KTI12, L3MBTL3, LAGE3, LAMA4, LAMB3, LAMTOR1, LAMTOR3, LANCL1, LAT2, LBR, LCN2, LDHA, LDHD, LENEP, LEUTX,
LGALS13, LGALS8, LGR5, LGR6, LHFPL7, LHX9, LIFR, LIMK2, LIN28B, LINC-PINT, LINC00111, LINC00114, LINC00173, LINC00261, LINC00313, LINC00323, LINC00324, LINC00339, LINC00460, LINC00482, LINC00511, LINC00518, LINC00523, LINC00574, LINC00652,
LINC00862, LINC01011, LINC01588, LINC01600, LINC01816, LINC01963, LINC02902, LINC02908, LINC03033, LIPH, LITAF, LMAN2L, LMBRD1, LMNTD1, LMO1, LMTK1, LOC100129034, LOC100129427, LOC100129722, LOC100129845, LOC100130238, LOC100130451, LOC100130581, LOC100131234, LOC100131347,
LOC100131366, LOC100131551, LOC100131733, LOC100132891, LOC100133311, LOC100133445, LOC100144602, LOC100192378, LOC100216001, LOC100216546, LOC100271702, LOC100287036, LOC100287177, LOC100287559, LOC100287616, LOC100288077, LOC100288748, LOC100498859, LOC100499489, LOC100505658, LOC100505702, LOC100505761, LOC100506068, LOC100506385, LOC100506462,
LOC100506474, LOC100506548, LOC100507003, LOC100507066, LOC100507410, LOC100507588, LOC146336, LOC150197, LOC282997, LOC283089, LOC283104, LOC283335, LOC283392, LOC283731, LOC284276, LOC284751, LOC285796, LOC286002, LOC339535, LOC387647, LOC388796, LOC400027, LOC400084, LOC401463, LOC402160,
LOC440028, LOC440335, LOC440356, LOC441177, LOC595101, LOC641518, LOC643037, LOC644248, LOC645434, LOC648691, LOC678655, LOC727710, LOC728084, LOC728558, LOC728739, LOC728819, LOC729176, LOC730227, LOC730668, LOC91149, LOC91450, LOH12CR2, LONRF2, LONRF3, LOX,
LOXL3, LOXL4, LPAR3, LPCAT2, LPGAT1, LRAT, LRFN3, LRGUK, LRP1, LRP1B, LRP4, LRRC14B, LRRC15, LRRC26, LRRC32, LRRC34, LRRC56, LRRC61, LRRCC1, LRRK2, LRRN4, LRRTM2, LRRTM3, LSM12, LUZP2,
LY6E-DT, LY6K, LY96, LYL1, LYNX1, LYPD1, LYPLA1, MACROH2A1, MACROH2A2, MADD, MAL2, MALL, MALSU1, MAMDC4, MAMSTR, MAN2A2, MAN2B2, MAP10, MAP1LC3C, MAP1S, MAP3K2, MAP4K1, MAP7, MAP9, MAPKAP1,
MAPRE2, MARCHF8, MAST4, MAT1A, MAT2B, MB, MBNL3, MC1R, MCHR1, MDFIC, MECR, MED24, MED27, MEGF10, MEOX2, MESP2, METTL14, METTL2B, MFAP2, MFAP4, MFF, MFNG, MFSD8, MGARP, MGC14436,
MGC2889, MGST1, MGST2, MIA2, MIAT, MICAL2, MIER2, MIOX, MIR1-1, MIR100, MIR100HG, MIR106B, MIR10A, MIR1227, MIR1258, MIR126, MIR1260B, MIR1288, MIR1293, MIR1307, MIR133A1, MIR135B, MIR145, MIR147B, MIR148A,
MIR1537, MIR155, MIR15B, MIR16-2, MIR17, MIR181C, MIR181D, MIR18A, MIR1908, MIR19A, MIR19B1, MIR20A, MIR2276, MIR2278, MIR23A, MIR23AHG, MIR24-2, MIR25, MIR27A, MIR3064, MIR3131, MIR3165, MIR3190, MIR3191, MIR3196,
MIR3199-1, MIR3199-2, MIR324, MIR330, MIR3605, MIR3619, MIR3649, MIR3650, MIR365B, MIR3666, MIR3684, MIR374A, MIR378D2, MIR3912, MIR3935, MIR3939, MIR4310, MIR4426, MIR4439, MIR4462, MIR4472-2, MIR4492, MIR449C, MIR4500HG, MIR4522,
MIR4645, MIR4654, MIR4657, MIR4658, MIR4664, MIR4678, MIR4710, MIR4716, MIR4725, MIR4727, MIR4733, MIR4757, MIR4763, MIR4777, MIR4783, MIR4784, MIR4799, MIR497HG, MIR548AD, MIR550A1, MIR550A2, MIR550A3, MIR550B1, MIR550B2, MIR583,
MIR589, MIR591, MIR615, MIR629, MIR645, MIR647, MIR648, MIR661, MIR92A1, MIR93, MIR99B, MIRLET7A2, MIRLET7B, MISO1, MKS1, MLH3, MLKL, MLST8, MMP19, MMP7, MMRN2, MNAT1, MOB2, MOB4, MORC2,
MORN4, MOSPD1, MPP2, MPP4, MPZL2, MREG, MRPL19, MRPL23-AS1, MRPL3, MRPL48, MRPL53, MRPS10, MRPS14, MRPS18A, MRPS21, MRPS24, MRS2, MSLN, MST1P2, MT1A, MT1DP, MT1F, MTA2, MTCL1, MTMR6,
MTMR9LP, MTX1, MUC1, MUC5B, MUC6, MXI1, MYCBPAP, MYCN, MYCNOS, MYD88, MYL5, MYO1C, MYO7A, MYPN, NAALAD2, NAGLU, NBL1, NBN, NCAM1, NCMAP, NCOA4, NDFIP1, NDP, NDRG3, NDST1,
NDST3, NDST4, NDUFB10, NDUFC2, NDUFC2-KCTD14, NDUFS2, NDUFS4, NDUFV1, NECTIN3-AS1, NEIL3, NEK6, NES, NEURL3, NEUROD4, NEUROG3, NFASC, NFE2, NFKBIL1, NFU1, NGEF, NHERF4, NHLRC4, NHSL1, NHSL1-AS1, NINJ2,
NINL, NIPAL2, NKX6-2, NLGN1, NLRP3, NMB, NMBR, NME2, NME9, NMNAT2, NMRAL1, NMU, NOL9, NONO, NOP14-AS1, NOTO, NPL, NPY1R, NR0B2, NR1H3, NR2C1, NR2E1, NR2E3, NRG4, NRSN2,
NSD1, NSFL1C, NSG1, NSMF, NT5C, NT5DC2, NUCB1, NUDT17, NUP210L, NUP43, NUPR1, NWD1, NXPH1, OAS1, OAZ3, OBSL1, OCA2, OCIAD1, ODAD3, OGDHL, OLR1, OPLAH, OPRD1, OSBPL5, OSBPL7,
OSCAR, OSGIN1, OSTCP1, OTUB1, OTX1, OXCT1, OXTR, P2RX6, P2RY1, P2RY11, P2RY8, P3H2, P4HA3, PABIR3, PABPN1, PACC1, PACRG, PAIP1, PALD1, PAM16, PANK1, PAPLN, PAPOLG, PAPSS2, PARP10,
PARP12, PARP6, PARP8, PARP9, PARVA, PBK, PCBD1, PCDH15, PCDHB17P, PCDHB2, PCDHB3, PCDHB8, PCGF6, PCTP, PCYT2, PDGFD, PDGFRB, PDP2, PDRG1, PDZD9, PDZK1, PELI3, PEX5, PFDN5, PGAM2,
PGCKA1, PHACTR2, PHACTR4, PHF8, PHGDH, PHKG1, PHLDB3, PHYKPL, PICALM, PIGC, PIGO, PIGS, PIGY, PIK3C3, PKP3, PLA2G4A, PLA2G6, PLA2G7, PLAAT4, PLAUR, PLCD4, PLCL1, PLEK2, PLEKHA4, PLEKHB2,
PLEKHG1, PLEKHG4, PLEKHG5, PLEKHH2, PLIN4, PLK4, PLOD1, PLP1, PLPP4, PLTP, PM20D1, PMEL, PMEPA1, PMF1, PMF1-BGLAP, PMPCB, PNP, PNPLA2, PNPLA5, PNPLA7, PNPT1, PODNL1, PODXL2, POGLUT1, POGZ,
POLE2, POLE4, POLR1F, POLR3B, POMGNT2, POPDC1-AS1, POU2F3, PP14571, PPA2, PPARD, PPIF, PPM1F, PPP1CA, PPP1R14D, PPP1R15B, PPP1R36, PPP1R3B, PPP1R3E, PRAG1, PRAME, PRCD, PRDM13, PRDM8, PRDX3, PRNP,
PROCR, PROS1, PRR15, PRR16, PRR25, PRRG2, PRSS33, PRSS8, PSCA, PSMB10, PSMB8, PSMD12, PSMD9, PSMG2, PSTK, PTCHD4, PTGER1, PTGS2, PTH2R, PTK6, PTN, PTP4A1, PTPMT1, PTPRCAP, PTPRE,
PTPRF, PTPRH, PTX3, PUM2, PUS3, PVALEF, PWWP3B, PYGM, PYM1, QPCT, QPRT, R3HCC1L, RAB17, RAB19, RAB29, RAB34, RAB39B, RAB3GAP1, RAB3IL1, RAB42, RAB7A, RABIF, RAD51AP2, RAD54L2, RADX,
RAET1L, RAP1GAP, RARS1, RASAL1, RASGRF1, RASGRP2, RASL10B, RASL11B, RASSF6, RASSF9, RBAK, RBAK-RBAKDN, RBM11, RBM17, RBM20, RBM28, RBM3, RBM8A, RBMS2, RBMX, RBP7, RCAN2, RDH13, RDM1, RECK,
REEP1, RELT, REPS1, RFT1, RGS14, RGS20, RGS7BP, RHBDF1, RHBDF2, RHOT2, RIOK3, RIPOR2, RIPOR3, RLF, RMP64, RNASEL, RND1, RNF103, RNF128, RNF138, RNF149, RNF216, RNF217, RNF224, RNF8,
ROBO1, ROBO2, ROBO3, RPH3AL, RPS27A, RPS2P32, RPS6KL1, RPUSD3, RRP1B, RRP7A, RSAD2, RSPO2, RTBDN, RTL9, RTP5, RUFY3, RXFP4, RXYLT1, S100A1, S100A11, S100A16, S100P, SAC3D1, SACK1B, SACK1D,
SALL2, SAMD12-AS1, SAMHD1, SARS1, SAT2, SCAMP3, SCAND1, SCARB1, SCARNA12, SCARNA6, SCARNA9L, SCGB1D2, SCIN, SCML1, SCN3B, SCNN1A, SCNN1B, SCRN1, SCRT2, SCUBE2, SDC1, SDCBP2, SDHAF4, SEC14L1, SECTM1,
SELENBP1, SELENOH, SELENOP, SELENOV, SEMA3E, SEMA7A, SENP8, SEPHS2, SEPTIN12, SEPTIN3, SERF2-C15ORF63, SERPINH1, SERTAD4-AS1, SET, SETD1A, SETD6, SF3B4, SFRP4, SFT2D3, SGCZ, SGF29, SGK1, SGK2, SGMS2, SGPL1,
SH2D5, SH3D19, SH3PXD2A, SH3TC1, SH3TC2, SHCBP1, SHF, SHH, SHISA4, SHISAL2B, SHMT2, SIDT1, SIRAL2, SLA, SLC12A8, SLC16A3, SLC16A9, SLC18B1, SLC19A3, SLC1A4, SLC22A20P, SLC25A18, SLC25A20, SLC25A35, SLC25A45,
SLC25A48, SLC26A1, SLC26A5, SLC27A2, SLC27A3, SLC29A3, SLC2A1, SLC2A10, SLC2A11, SLC2A12, SLC30A3, SLC35D1, SLC35D2, SLC38A4, SLC38A7, SLC39A10, SLC39A11, SLC40A1, SLC43A3, SLC45A4, SLC46A1, SLC61A1, SLC67A1-AS, SLC68A1, SLC6A9,
SLC7A7, SLC9A1, SLC9A4, SLC9A8, SLC9B2, SLC9C1, SLCO5A1, SLEAR, SLITRK6, SMAP2, SMARCB1, SMCR5, SMIM11, SMIM3, SMIM5, SMOC1, SMPDL3A, SMPDL3B, SNAI2, SNAP23, SNAPC1, SNAPIN, SNCB, SNCG, SNF8,
SNHG20, SNORA1, SNORA10, SNORA17B, SNORA25, SNORA27, SNORA29, SNORA31, SNORA32, SNORA37, SNORA38, SNORA3A, SNORA51, SNORA56, SNORA6, SNORA61, SNORA65, SNORA67, SNORA68, SNORA69, SNORA70, SNORA71D, SNORA71E, SNORA72, SNORA74A,
SNORA75, SNORA8, SNORD102, SNORD105, SNORD105B, SNORD111B, SNORD15B, SNORD19, SNORD1B, SNORD20, SNORD22, SNORD31, SNORD32A, SNORD33, SNORD34, SNORD35A, SNORD35B, SNORD36A, SNORD36B, SNORD36C, SNORD37, SNORD38A, SNORD38B, SNORD42A, SNORD4B,
SNORD51, SNORD59B, SNORD72, SNORD73A, SNORD80, SNORD82, SNORD87, SNORD88C, SNORD93, SNORD97, SNRNP27, SNTB2, SNUPN, SNX10, SNX15, SNX21, SNX33, SOCS2, SOSTDC1, SOWAHA, SOX5, SP100, SP140L, SP5, SP8,
SPAG8, SPATA12, SPATA18, SPATA20, SPATA41, SPATS2L, SPDEF, SPEF1, SPG11, SPIDR, SPMIP10, SPMIP4, SPMIP9, SPRY3, SRA1, SRD5A3, SRGAP3, SRGN, SRI, SRP19, SRPK3, SRPX2, SRSF8, SSPN, SSR2,
SSR4P1, ST20-AS1, ST6GAL1, ST6GALNAC3, STARD13, STAT5A, STOML1, STPG2, SUGCT, SULT2B1, SUSD2, SUSD5, SV2B, SWSAP1, SYNE1, SYNE4, SYNGR4, SYT12, SYT8, SYTL1, SYTL3, TACO1, TAF5, TAFA2, TAGLN,
TARBP1, TAS1R1, TBC1D12, TBCEL, TBKBP1, TBPL1, TBX1, TCAF1, TCAP, TCEA2, TCEAL1, TCIRG1, TCTN2, TCTN3, TDRD5, TEKTIP1, TEX19, TFAP2E, TFEB, TFF1, TFF3, TFG, TGFB1I1, TGIF1, TGM2,
THBD, THBS2, THBS3, THG1L, THRSP, THUMPD2, TICAM2, TIGD2, TIMELESS, TIMM50, TIMP1, TINAGL1, TK2, TLCD5, TLE2, TLL1, TLR1, TLR5, TM4SF18, TMBIM1, TMC4, TMC5, TMC7, TMC8, TMCC3,
TMEM106C, TMEM109, TMEM120A, TMEM132E, TMEM134, TMEM139, TMEM14A, TMEM17, TMEM184B, TMEM190, TMEM196, TMEM216, TMEM223, TMEM255A, TMEM33, TMEM40, TMEM51, TMEM51-AS1, TMEM69, TMEM86B, TMEM88, TMEM9, TMEM98, TMIGD2, TMT1B,
TMX1, TNFAIP2, TNFRSF14, TNFRSF18, TNFSF13, TNIP2, TNNI3, TNNT1, TNPO3, TNS2, TOGARAM2, TOM1, TOMM20L, TOR1AIP2, TOR2A, TP53, TP53I3, TPBG, TPI1P2, TPM4, TPP1, TPSG1, TRABD2A, TRAF5, TRAM1L1,
TRAPPC3L, TRDMT1, TREH, TREX1, TRIB3, TRIM21, TRIM3, TRIM46, TRIM5, TRIM54, TRIM56, TRIM6, TRIM62, TRIM69, TRIP6, TRIQK, TRMT10B, TRPA1, TRPC4, TRPM8, TSC22D4, TSHZ1, TSPAN1, TSPAN12, TSPAN13,
TSSC4, TSTD1, TTC12, TTC23L, TTC36, TTC4, TTPAL, TUBA4A, TUBA4B, TXNDC15, TXNRD1, UBA2, UBA3, UBASH3B, UBE2D2, UBE2H, UBE3D, UBXN2B, UCN2, UGT8, UNC119, UNC119B, UNC13D, UNC5B, UNC5CL,
UNC93B1, UPK1B, UPK3B, UPRT, UQCC1, UQCC2, UROD, USH1C, USP11, USP30, USP40, USP47, UTRN, VAMP5, VAMP8, VASN, VCAN, VCP, VDAC2, VESTAR, VGLL2, VIT, VPS33B, VPS35L, VPS39,
VSIG10L, VSIR, VSTM2A, VTA1, VTN, VTRNA1-1, VTRNA1-3, VWA2, VWA3B, VWA5A, WDR11, WDR36, WDR76, WDR87, WFDC21P, WSCD2, XPR1, ZBED6, ZBTB14, ZBTB39, ZBTB47, ZBTB8A, ZC3H4, ZCCHC12, ZCCHC18,
ZEB2, ZEB2-AS1, ZFP1, ZFP90, ZFYVE27, ZG16B, ZHX2, ZKSCAN1, ZKSCAN4, ZMAT2, ZMAT3, ZMYM1, ZMYND12, ZNF17, ZNF181, ZNF20, ZNF204P, ZNF205, ZNF217, ZNF219, ZNF22, ZNF236, ZNF239, ZNF267, ZNF280A,
ZNF282, ZNF296, ZNF3, ZNF319, ZNF343, ZNF354B, ZNF485, ZNF548, ZNF581, ZNF611, ZNF628, ZNF665, ZNF704, ZNF713, ZNF738, ZNF771, ZNF777, ZNF785, ZNF836, ZNF862, ZNF878, ZP3, ZRANB1, ZSCAN20, ZXDA
